Organism: Mus musculus
Source: Alliance of Genome Resources curated wild-type expression
Aspect: anatomical structure

Genes expressed here (36):
- Cdx2 (caudal type homeobox 2): (TS06, immunohistochemistry) PMID:30552867; (TS06, immunohistochemistry) PMID:36051443; 4 more
- Tes (testin LIM domain protein): (TS05, knock-in reporter) PMID:17937400
- Actg1 (actin, gamma, cytoplasmic 1): (TS04, immunohistochemistry) PMID:21778137
- Col4a2 (collagen, type IV, alpha 2): (TS06, immunohistochemistry) PMID:18083160
- Atp1b1 (ATPase, Na+/K+ transporting, beta 1 polypeptide): (TS05, immunohistochemistry); (TS04, immunohistochemistry) PMID:10837135
- Wnt6 (WNT family member 6): (TS04, RNA in situ) PMID:15880404
- Il17rd (interleukin 17 receptor D): (TS09, RNA in situ) PMID:11960706
- Dmbt1 (deleted in malignant brain tumors 1): (TS04, immunohistochemistry) PMID:15452149; (TS05, knock-in reporter) PMID:15452149
- Hspg2 (perlecan (heparan sulfate proteoglycan 2)): (TS05, RNA in situ) PMID:9142982
- Atp6v0c (ATPase, H+ transporting, lysosomal V0 subunit C): (TS06, immunohistochemistry) PMID:34588579
- Lep (leptin): (TS04, immunohistochemistry) PMID:9464852
- Slc9a1 (solute carrier family 9 (sodium/hydrogen exchanger), member 1): (TS04, immunohistochemistry) PMID:9590530
- Rac1 (Rac family small GTPase 1): (TS05, immunohistochemistry) PMID:14516655
- Fut4 (fucosyltransferase 4): (TS05, immunohistochemistry) PMID:281705
- Fgfr2 (fibroblast growth factor receptor 2): (TS04, immunohistochemistry) PMID:14697354; (TS05, immunohistochemistry) PMID:10415357
- Mki67 (antigen identified by monoclonal antibody Ki 67): (TS04, immunohistochemistry) PMID:36051443; (TS05, immunohistochemistry) PMID:36051443; 1 more
- Krt5 (keratin 5): (TS09, immunohistochemistry) PMID:23911870
- Itgb1 (integrin beta 1 (fibronectin receptor beta)): (TS08, immunohistochemistry) PMID:36989113; (TS06, immunohistochemistry) PMID:36989113
- Aqp9 (aquaporin 9): (TS04, immunohistochemistry) PMID:12679107
- Spry2 (sprouty RTK signaling antagonist 2): (TS09, RNA in situ) PMID:11960706
- Col4a1 (collagen, type IV, alpha 1): (TS06, immunohistochemistry) PMID:18083160
- Fgl2 (fibrinogen-like protein 2): (TS12, immunohistochemistry) PMID:12840059
- Igf2 (insulin-like growth factor 2): (TS10, RNA in situ) PMID:1964408; (TS08, RNA in situ) PMID:1964408
- Atp1a1 (ATPase, Na+/K+ transporting, alpha 1 polypeptide): (TS04, immunohistochemistry) PMID:10837135
- Kcnh2 (potassium voltage-gated channel, subfamily H (eag-related), member 2): (TS04, RT-PCR) PMID:14668215
- Krt8 (keratin 8): (TS11, immunohistochemistry) PMID:22075471; (TS12, immunohistochemistry) PMID:22770845
- Eomes (eomesodermin): (TS06, immunohistochemistry) PMID:36051443; (TS04, immunohistochemistry) PMID:36051443; 3 more
- Acvr2b (activin receptor IIB): (TS07, RNA in situ) PMID:7748787
- Rif1 (replication timing regulatory factor 1): (TS05, immunohistochemistry) PMID:15042697
- Fgfr4 (fibroblast growth factor receptor 4): (TS04, RNA in situ) PMID:9771645; (TS06, RNA in situ) PMID:9771645
- Cxadr (coxsackie virus and adenovirus receptor): (TS04, immunohistochemistry) PMID:27226313
- Rps6 (ribosomal protein S6): (TS05, immunohistochemistry) PMID:39332412
- Ahctf1 (AT hook containing transcription factor 1): (TS06, RNA in situ) PMID:15507119
- Krt18 (keratin 18): (TS11, immunohistochemistry) PMID:22075471
- Dvl2 (dishevelled segment polarity protein 2): (TS05, immunohistochemistry) PMID:17005174
- Wnt7b (WNT family member 7B): (TS04, RNA in situ) PMID:15880404

Further genes annotated to more specific terms (45):
Ada Adamts9 Adm Ahnak Ascl2 Ccne1 Ceacam9 Crip2 Csf1r Cts7 Cts8 Ctsb Ctsd Ctsl Cul3 Ext1 Ezh2 Gata2 Gata3 Grn H19 Hand1 Hopx Ifitm3 Limk1
Lrp1 Mmp9 Nek6 Nxf7 Oprd1 Pfpl Pgf Plau Pomc Prl3d1 Psg18 Rybp Sdc1 Sgpl1 Slc7a5 Tead3 Tfap2c Uchl1 Vegfa Wnt5a

Structure: mural trophectoderm
Identifier: EMAPA:16047
Parent terms: part of trophectoderm
Child terms with annotated genes: primary trophoblast giant cell (46)
